Gene list: proteolysis (GO:0006508)
Species: Drosophila melanogaster
Database: FlyEnrichr library GO Biological Process 2018
Set type: genes annotated to a Gene Ontology biological process

Genes (140):
- Acer (Angiotensin-converting enzyme-related)
- aph-1 (anterior pharynx defective 1)
- aqrs (aquarius)
- betaTry (betaTrypsin)
- cathD (cathepsin D)
- CG10041 (uncharacterized protein)
- CG10405 (uncharacterized protein)
- CG10764 (uncharacterized protein)
- CG11037 (uncharacterized protein)
- CG11836 (uncharacterized protein)
- CG11841 (uncharacterized protein)
- CG11842 (uncharacterized protein)
- CG11843 (uncharacterized protein)
- CG11911 (uncharacterized protein)
- CG11912 (uncharacterized protein)
- CG11951 (uncharacterized protein)
- CG1304 (uncharacterized protein)
- CG13430 (uncharacterized protein)
- CG14642 (uncharacterized protein)
- CG14760 (uncharacterized protein)
- CG14780 (uncharacterized protein)
- CG14892 (uncharacterized protein)
- CG14990 (uncharacterized protein)
- CG16710 (uncharacterized protein)
- CG16749 (uncharacterized protein)
- CG17134 (uncharacterized protein)
- CG17234 (uncharacterized protein)
- CG17239 (uncharacterized protein)
- CG17475 (uncharacterized protein)
- CG17571 (uncharacterized protein)
- CG1773 (uncharacterized protein)
- CG18417 (uncharacterized protein)
- CG18557 (uncharacterized protein)
- CG18563 (uncharacterized protein)
- CG18585 (uncharacterized protein)
- CG30414 (uncharacterized protein)
- CG3097 (uncharacterized protein)
- CG31198 (uncharacterized protein)
- CG31219 (uncharacterized protein)
- CG32271 (uncharacterized protein)
- CG32277 (uncharacterized protein)
- CG33127 (uncharacterized protein)
- CG33160 (uncharacterized protein)
- CG34458 (uncharacterized protein)
- CG3650 (uncharacterized protein)
- CG3734 (uncharacterized protein)
- CG3739 (uncharacterized protein)
- CG40160 (uncharacterized protein)
- CG4017 (uncharacterized protein)
- CG4053 (uncharacterized protein)
- CG42335 (uncharacterized protein)
- CG46339 (uncharacterized protein)
- CG4815 (uncharacterized protein)
- CG4927 (uncharacterized protein)
- CG5246 (uncharacterized protein)
- CG5255 (uncharacterized protein)
- CG5390 (uncharacterized protein)
- CG5849 (uncharacterized protein)
- CG5909 (uncharacterized protein)
- CG6337 (uncharacterized protein)
- CG6462 (uncharacterized protein)
- CG6592 (uncharacterized protein)
- CG7432 (uncharacterized protein)
- CG7542 (uncharacterized protein)
- CG7653 (uncharacterized protein)
- CG7791 (uncharacterized protein)
- CG8170 (uncharacterized protein)
- CG8172 (uncharacterized protein)
- CG8299 (uncharacterized protein)
- CG8539 (uncharacterized protein)
- CG8560 (uncharacterized protein)
- CG8562 (uncharacterized protein)
- CG8563 (uncharacterized protein)
- CG8564 (uncharacterized protein)
- CG8728 (uncharacterized protein)
- CG8738 (uncharacterized protein)
- CG8773 (uncharacterized protein)
- CG8774 (uncharacterized protein)
- CG8870 (uncharacterized protein)
- CG9294 (uncharacterized protein)
- CG9631 (uncharacterized protein)
- CG9649 (uncharacterized protein)
- CG9733 (uncharacterized protein)
- CG9737 (uncharacterized protein)
- CG9953 (uncharacterized protein)
- ClpP (Caseinolytic protease proteolytic subunit)
- Corin (corin)
- CtsB (Cathepsin B)
- CtsK2 (Cathepsin K2)
- CtsL2 (Cathepsin L2)
- CtsL4 (Cathepsin L4)
- Dip-B (Dipeptidase B)
- Dip-C (Dipeptidase C)
- Drice (Death related ICE-like caspase)
- ea (easter)
- epsilonTry (epsilonTrypsin)
- etaTry (etaTrypsin)
- grass (Gram-positive Specific Serine protease)
- Hayan (hayan)
- Hrs (Hepatocyte growth factor regulated tyrosine kinase substrate)
- Ide (Insulin degrading metalloproteinase)
- iotaTry (iotaTrypsin)
- Jon25Bii (Jonah 25Bii)
- Jon25Biii (Jonah 25Biii)
- Jon65Ai (Jonah 65Ai)
- Jon66Ci (Jonah 66Ci)
- Jon66Cii (Jonah 66Cii)
- Jon74E (Jonah 74E)
- Jon99Ci (Jonah 99Ci)
- Jon99Cii (Jonah 99Cii)
- lambdaTry (lambdaTry)
- modSP (modular serine protease)
- Np (Notopleural)
- ome (omega)
- Pomp (pomp)
- Psa (Puromycin sensitive aminopeptidase)
- psh (persephone)
- rho-4 (rhomboid-4)
- Roc1a (Regulator of cullins 1a)
- Sb (Stubble)
- SCAP (SREBP cleavage activating protein)
- Ser12 (Serine protease 12)
- Ser6 (Serine protease 6)
- Ser7 (Ser7)
- Ser8 (Ser8)
- sina (seven in absentia)
- SP1029 (SP1029)
- Spg7 (Paraplegin)
- SPH93 (Serine protease homolog 93)
- spirit (Serine Protease Immune Response Integrator)
- superdeath (Suppressor of ER stress-induced death)
- svr (silver)
- Swim (Secreted Wg-interacting molecule)
- teq (Tequila)
- TER94 (Transitional endoplasmic reticulum 94)
- thetaTry (thetaTrypsin)
- tpr (tracheal-prostasin)
- Try29F (Trypsin 29F)
- Ufsp2 (UFM1 specific peptidase 2)
- yip7 (yippee interacting protein 7)
